Organism: Gallus gallus
Source: Gene Ontology annotations
Aspect: biological process
Evidence codes: IEA electronic annotation

Genes annotated directly: involved in, IEA (5):
ABCA5, ADIPOQ, ITGB3, ITGAV, PPARA

GO term: negative regulation of macrophage derived foam cell differentiation
Any process that decreases the rate, frequency or extent of macrophage derived foam cell differentiation. Macrophage derived foam cell differentiation is the process in which a macrophage acquires the specialized features of a foam cell. A foam cell is a type of cell containing lipids in small vacuoles and typically seen in atherosclerotic lesions, as well as other conditions.
Identifier: GO:0010745
Parent terms: is a regulation of macrophage derived foam cell differentiation; is a negative regulation of cell differentiation
Regulates: negatively regulates macrophage derived foam cell differentiation
